Organism: Homo sapiens
Source: HGNC gene groups

P21 (RAC1) activated (6):
- PAK3
- PAK1
- PAK5
- PAK6
- PAK2
- PAK4

Germinal centre like (22):
- MAP4K1
- MAP4K2
- MAP4K3
- MAP4K4
- MAP4K5
- MINK1
- MYO3A (myosin IIIA)
- MYO3B (myosin IIIB)
- NRK
- OXSR1
- SLK
- STK10
- STK24
- STK25
- STK26
- STK3
- STK39
- STK4
- TAOK1
- TAOK2
- TAOK3
- TNIK

Gene group: STE20 kinase family
These serine/threonine kinases are grouped within the Ste20 or Ste20-related family of mammalian protein kinases due to their shared homology to the budding yeast kinase Ste20. Despite their grouping within one family, these kinases are rather diverse and serve a wide range of functions in a variety of physiological settings. These proteins contain the characteristic sequence GTP(Y/F/C)WMAPE in subdomain VIII of the kinase or catalytic domain. The kinases are first divided into two major groups, based on the location of the catalytic domain: 3′ or C-terminal for the p21-activated kinases (PAKs) and 5′ or N-terminal for the germinal center-like kinases (GCKs). References: PMID:12471243, PMID:19399514.
Identifier: HGNC group 3682
Child terms with annotated genes: p21 (RAC1) activated kinase family (PAK) (6); Germinal centre like kinase family (22)
